Organism: Homo sapiens
Source: Harmonizome dataset GO Molecular Function Annotations 2015
Set type: molecular function

Genes (78):
- ANO1 (anoctamin 1)
- ANO10 (anoctamin 10)
- ANO2 (anoctamin 2)
- ANO3 (anoctamin 3)
- ANO4 (anoctamin 4)
- ANO5 (anoctamin 5)
- ANO6 (anoctamin 6)
- ANO7 (anoctamin 7)
- ANO8 (anoctamin 8)
- ANO9 (anoctamin 9)
- APOL1 (apolipoprotein L1)
- AQP6 (aquaporin 6)
- BEST1 (bestrophin 1)
- BEST2 (bestrophin 2)
- BEST3 (bestrophin 3)
- BEST4 (bestrophin 4)
- BSND (barttin CLCNK type accessory subunit beta)
- CCT8L2 (chaperonin containing TCP1 subunit 8 like 2)
- CFTR (CF transmembrane conductance regulator)
- CLCA1 (chloride channel accessory 1)
- CLCA2 (chloride channel accessory 2)
- CLCA4 (chloride channel accessory 4)
- CLCC1 (chloride channel CLIC like 1)
- CLCN1 (chloride voltage-gated channel 1)
- CLCN2 (chloride voltage-gated channel 2)
- CLCN3 (Cl-/H+ antiporter 3)
- CLCN4 (Cl-/H+ antiporter 4)
- CLCN5 (Cl-/H+ antiporter 5)
- CLCN6 (Cl-/H+ antiporter 6)
- CLCN7 (Cl-/H+ antiporter 7)
- CLCNKA (chloride voltage-gated channel Ka)
- CLCNKB (chloride voltage-gated channel Kb)
- CLIC1 (CLIC family member 1)
- CLIC2 (CLIC family member 2)
- CLIC3 (CLIC family member 3)
- CLIC4 (CLIC family member 4)
- CLIC5 (CLIC family member 5)
- CLIC6 (CLIC family member 6)
- FXYD1 (FXYD domain containing ion transport regulator 1)
- FXYD3 (FXYD domain containing ion transport regulator 3)
- GABRA1 (gamma-aminobutyric acid type A receptor subunit alpha1)
- GABRA2 (gamma-aminobutyric acid type A receptor subunit alpha2)
- GABRA3 (gamma-aminobutyric acid type A receptor subunit alpha3)
- GABRA4 (gamma-aminobutyric acid type A receptor subunit alpha4)
- GABRA5 (gamma-aminobutyric acid type A receptor subunit alpha5)
- GABRA6 (gamma-aminobutyric acid type A receptor subunit alpha6)
- GABRB1 (gamma-aminobutyric acid type A receptor subunit beta1)
- GABRB2 (gamma-aminobutyric acid type A receptor subunit beta2)
- GABRB3 (gamma-aminobutyric acid type A receptor subunit beta3)
- GABRD (gamma-aminobutyric acid type A receptor subunit delta)
- GABRE (gamma-aminobutyric acid type A receptor subunit epsilon)
- GABRG1 (gamma-aminobutyric acid type A receptor subunit gamma1)
- GABRG2 (gamma-aminobutyric acid type A receptor subunit gamma2)
- GABRG3 (gamma-aminobutyric acid type A receptor subunit gamma3)
- GABRP (gamma-aminobutyric acid type A receptor subunit pi)
- GABRQ (gamma-aminobutyric acid type A receptor subunit theta)
- GABRR1 (gamma-aminobutyric acid type A receptor subunit rho1)
- GABRR2 (gamma-aminobutyric acid type A receptor subunit rho2)
- GABRR3 (gamma-aminobutyric acid type A receptor subunit rho3)
- GLRA1 (glycine receptor alpha 1)
- GLRA2 (glycine receptor alpha 2)
- GLRA3 (glycine receptor alpha 3)
- GLRA4 (glycine receptor alpha 4 (pseudogene))
- GLRB (glycine receptor beta)
- LRRC8A (leucine rich repeat containing 8 VRAC subunit A)
- NMUR2 (neuromedin U receptor 2)
- SLC17A3 (solute carrier family 17 member 3)
- SLC1A4 (solute carrier family 1 member 4)
- SLC26A6 (solute carrier family 26 member 6)
- SLC26A7 (solute carrier family 26 member 7)
- SLC26A8 (solute carrier family 26 member 8)
- SLC26A9 (solute carrier family 26 member 9)
- TTYH1 (tweety family member 1)
- TTYH2 (tweety family member 2)
- TTYH3 (tweety family member 3)
- VDAC1 (voltage dependent anion channel 1)
- VDAC2 (voltage dependent anion channel 2)
- VDAC3 (voltage dependent anion channel 3)

Gene list: anion channel activity
Catalysis of the energy-independent passage of anions across a lipid bilayer down a concentration gradient. (Gene Ontology, GO_0005253)
Link: http://amigo.geneontology.org/amigo/term/GO:0005253
